Organism: Danio rerio
Source: Gene Ontology annotations
Aspect: biological process
Evidence codes: IEA electronic annotation; ISS sequence or structural similarity

Genes annotated directly (2):
- cep72 (centrosomal protein 72): involved in, ISS
- mzt1 (mitotic spindle organizing protein 1): involved in, IEA; ISS

GO term: gamma-tubulin complex localization
Any process in which a gamma-tubulin complex is transported to, or maintained in, a specific location.
Identifier: GO:0033566
Synonyms: establishment and maintenance of gamma-tubulin complex localization; gamma-tubulin complex localisation
Parent terms: is a protein-containing complex localization
